Organism: Homo sapiens
Source: Rat Genome Database Pathway Ontology annotations
Evidence codes: IEA electronic annotation

Genes annotated directly: IEA from KEGG (15):
- ST3GAL3 (ST3 beta-galactoside alpha-2,3-sialyltransferase 3)
- B4GALT1 (beta-1,4-galactosyltransferase 1)
- CHST2 (carbohydrate sulfotransferase 2)
- ST3GAL1 (ST3 beta-galactoside alpha-2,3-sialyltransferase 1)
- CHST1 (carbohydrate sulfotransferase 1)
- B4GALT4 (beta-1,4-galactosyltransferase 4)
- ST3GAL2 (ST3 beta-galactoside alpha-2,3-sialyltransferase 2)
- B4GALT2 (beta-1,4-galactosyltransferase 2)
- CHST6 (carbohydrate sulfotransferase 6)
- CHST4 (carbohydrate sulfotransferase 4)
- B4GALT3 (beta-1,4-galactosyltransferase 3)
- B3GNT7 (UDP-GlcNAc:betaGal beta-1,3-N-acetylglucosaminyltransferase 7)
- B3GNT2 (UDP-GlcNAc:betaGal beta-1,3-N-acetylglucosaminyltransferase 2)
- B4GAT1 (beta-1,4-glucuronyltransferase 1)
- FUT8 (fucosyltransferase 8)

Pathway: keratan sulfate biosynthetic pathway
Those metabolic reactions involved in the biosynthesis of keratan sulfate - a glycosaminoglycan found in the cornea, in cartilage, and in the nucleus pulposus and also as the accumulation product in Morquio's syndrome. It consists of repeating disaccharide units in specific linkage, each composed of a sulfated N-acetylglucosamine residue linked to one of galactose, which is usually sulfated. There are two forms, keratan sulfate I and keratan sulfate II, which differ in carbohydrate content and localization; the former occurs in the cornea and the latter in skeletal tissues.
Identifier: PW:0000191
Parent terms: is a glycosaminoglycan biosynthetic pathway; is a keratan sulfate metabolic pathway
